Organism: Gallus gallus
Source: Gene Ontology annotations
Aspect: biological process
Evidence codes: IEA electronic annotation

Genes annotated directly (2):
- METTL3 (methyltransferase like 3): involved in, IEA
- YTHDF2 (YTH domain family, member 2): involved in, IEA

GO term: positive regulation of cap-independent translational initiation
Any process that activates or increases the frequency, rate or extent of cap-independent translational initiation.
Identifier: GO:1903679
Synonyms: up regulation of cap-independent translational initiation; up-regulation of cap-independent translational initiation; upregulation of cap-independent translational initiation
Parent terms: is a regulation of cap-independent translational initiation; is a positive regulation of cytoplasmic translational initiation
Regulates: positively regulates cap-independent translational initiation
